Organism: Macaca mulatta
Source: Gene Ontology annotations
Aspect: cellular component
Evidence codes: IBA biological aspect of ancestor; IEA electronic annotation

Genes annotated directly (3):
- NHEJ1 (non-homologous end joining factor 1): part of, IBA
- LIG4: part of, IBA; IEA
- XRCC4 (X-ray repair cross complementing 4): part of, IBA; IEA

GO term: DNA ligase IV complex
A eukaryotically conserved protein complex that contains DNA ligase IV and is involved in DNA repair by non-homologous end joining; in addition to the ligase, the complex also contains XRCC4 or a homolog, e.g. Saccharomyces Lif1p.
Identifier: GO:0032807
Synonyms: DNA ligase IV-XRCC4 complex
Parent terms: is a nonhomologous end joining complex; is a nuclear protein-containing complex
